glycerolipid metabolic process
Mus musculus, Gene Ontology annotations

The chemical reactions and pathways involving glycerolipids, any lipid with a glycerol backbone. Diacylglycerol and phosphatidate are key lipid intermediates of glycerolipid biosynthesis.

Identifier: GO:0046486
Synonyms: glycerolipid metabolism
Parent terms: is a lipid metabolic process
Child terms with annotated genes: acylglycerol metabolic process (117); glycerophospholipid metabolic process (267); glycerolipid biosynthetic process (188); glycerolipid catabolic process (60)
Aspect: biological process
Further genes annotated only to more specific terms: 336
Evidence codes: IBA biological aspect of ancestor; IEA electronic annotation; ISO sequence orthology; ISS sequence or structural similarity

Genes annotated directly (4):
- Dgke (diacylglycerol kinase, epsilon): involved in, IBA; IEA
- Dgkq (diacylglycerol kinase, theta): involved in, IBA; IEA; ISO
- Gal3st1 (galactose-3-O-sulfotransferase 1): involved in, ISS; IEA; ISO
- Gpd1 (glycerol-3-phosphate dehydrogenase 1 (soluble)): involved in, ISO

Genes annotated directly: involved in, IEA; ISO (5):
Dgat1 Dgka Dgkb Dgkg Dgkz

Genes annotated directly: involved in, IEA (5):
- Agk (acylglycerol kinase)
- Dgkd (diacylglycerol kinase, delta)
- Dgkh (diacylglycerol kinase, eta)
- Dgki (diacylglycerol kinase, iota)
- Dgkk (diacylglycerol kinase kappa)
